# factor VIII deficiency

Organism: Saccharomyces cerevisiae S288C
Source: Alliance of Genome Resources disease annotations
Evidence codes: IEA electronic annotation

A hemophilia that has material basis in Factor VIII deficiency, which results in the formation of fibrin deficient clots which makes coagulation much more prolonged.

Associated genes (6):
- EMP46 (Emp46p): implicated via orthology, IEA based on LMAN1 (Hsa)
- UIP5 (Uip5p): implicated via orthology, IEA based on LMAN1 (Hsa)
- EMP47 (Emp47p): implicated via orthology, IEA based on LMAN1 (Hsa)
- MET12 (methylenetetrahydrofolate reductase (NAD(P)H) MET12): implicated via orthology, IEA based on MTHFR (Hsa)
- HMX1 (Hmx1p): implicated via orthology, IEA based on HMOX1 (Hsa)
- MET13 (methylenetetrahydrofolate reductase (NAD(P)H) MET13): implicated via orthology, IEA based on MTHFR (Hsa)

Identifier: DOID:12134
Synonyms: classic hemophilia; classic hemophilia A; classic hemophilias; congenital factor 8 deficiency; congenital factor VIII deficiency; congenital factor VIII disorder
Parent terms: is a hemophilia; is a X-linked recessive disease; is a hemorrhagic disease; is a Inherited Blood Coagulation Disease; is a Coagulation Protein Disorders
